Organism: Rattus norvegicus
Source: Gene Ontology annotations
Aspect: biological process
Evidence codes: ISO sequence orthology

Genes annotated directly (1):
- RT1-M3-1 (RT1 class Ib, locus M3, gene 1): involved in, ISO

GO term: peripheral B cell tolerance induction
Tolerance induction of mature B cells in the peripheral lymphoid tissues: the blood, lymph nodes, spleen, and mucosal-associated lymphoid tissue.
Identifier: GO:0002451
Synonyms: peripheral B lymphocyte tolerance induction; peripheral B-cell tolerance induction; peripheral B-lymphocyte tolerance induction
Parent terms: is a peripheral tolerance induction; is a B cell tolerance induction; is a B cell mediated immunity
